Phenotype: abnormal common carotid artery morphology
Species: Mus musculus
Database: Mouse Genome Informatics, Mammalian Phenotype annotations of single-gene genotypes
Description: any structural anomaly of the left or right common carotid arteries which extend headward on each side of the anterior neck and deliver oxygenated nutrient filled blood from the heart to the head, neck and brain; the left originates in the arch of the aorta over the heart; the right originates in the brachiocephalic trunk, the largest branch from the arch of the aorta; each common carotid artery divides into an external and an internal carotid artery
Identifier: MP:0012729
Parent terms: is a abnormal carotid artery morphology
Child terms with annotated genes: anastomosis between common carotid and vertebral artery (1)

Genes whose perturbation gives this phenotype (13):
- Brd2 (bromodomain containing 2): Brd2<em1(IMPC)Wtsi>/Brd2<em1(IMPC)Wtsi>
- Chrd (chordin): Chrd<tm1Emdr>/Chrd<tm1Emdr> PMID:12810603
- P2rx4 (purinergic receptor P2X, ligand-gated ion channel 4): P2rx4<tm1Ando>/P2rx4<tm1Ando> PMID:16327800
- Crk (Crk proto-oncogene, adaptor protein): Crk<tm1.1Cur>/Crk<tm1.1Cur> PMID:16880535
- Chd7 (chromodomain helicase DNA binding protein 7): Chd7<Gt(RRR136)Byg>/Chd7<+> PMID:19855134
- Pax9 (paired box 9): Pax9<tm1Rbal>/Pax9<tm1Rbal> PMID:34615475
- Pax3 (paired box 3): Pax3<Sp-1H>/Pax3<Sp-1H> PMID:2619088
- Sema3c (sema domain, immunoglobulin domain (Ig), short basic domain, secreted, (semaphorin) 3C): Sema3c<tm1.1Jra>/Sema3c<tm1.1Jra> PMID:11688556
- Aldh1a2 (aldehyde dehydrogenase family 1, subfamily A2): Aldh1a2<tm1Dll>/Aldh1a2<tm1Dll> PMID:12563036; Aldh1a2<tm1Dll>/Aldh1a2<tm1Ipc> PMID:12563036
- Six1 (sine oculis-related homeobox 1): Six1<tm1Mair>/Six1<tm1Mair> PMID:21364285
- Fbln1 (fibulin 1): Fbln1<Gt(XST011)Byg>/Fbln1<Gt(XST011)Byg> PMID:18538758
- Mrtfb (myocardin related transcription factor B): Mrtfb<tm1.1Msp>/Mrtfb<tm1.1Msp> PMID:22899851
- Del(16Dgcr2-Hira)1Rak: Del(16Dgcr2-Hira)1Rak/+ PMID:11239417

Further genes annotated to more specific terms (1):
- Chtop (chromatin target of PRMT1)
